regulation of interleukin-1-mediated signaling pathway
Homo sapiens, miEAA, miRPathDB GO Biological process mature

microRNAs (1):
hsa-miR-365a-3p
